Organism: Schizosaccharomyces pombe
Source: Gene Ontology annotations
Aspect: molecular function
Evidence codes: IBA biological aspect of ancestor; IEA electronic annotation; IMP mutant phenotype; ISO sequence orthology; ISS sequence or structural similarity

Genes annotated directly (2):
- nrs1: enables, IMP PMID:29330317; IEA; IBA
- slm5: enables, IEA; ISO; ISS; IBA

GO term: asparagine-tRNA ligase activity
Catalysis of the reaction: L-asparagine + ATP + tRNA(Asn) = AMP + Asn-tRNA(Asn) + diphosphate + 2 H+.
Identifier: GO:0004816
Synonyms: asparaginyl-tRNA synthetase activity
Parent terms: is a aminoacyl-tRNA ligase activity
